# chemical compound accumulation: abnormal (alpha-amino acid) (part 4 of 7)

Organism: Saccharomyces cerevisiae S288C
Source: Saccharomyces Genome Database phenotype annotations

Genes whose perturbation gives this phenotype, continued:
- YNL195C: null, systematic mutation set, Significantly altered free amino acid profile (X^2- test p < 0.01), showing 1 simultaneous amino aci PMID:27693354
- VPS29 (retromer subunit VPS29): null, systematic mutation set, Significantly altered free amino acid profile (X^2- test p < 0.01) PMID:27693354
- RAD5: null, systematic mutation set, Significantly altered free amino acid profile (X^2- test p < 0.01) PMID:27693354
- EAP1: null, systematic mutation set, Significantly altered free amino acid profile (X^2- test adjusted p < 0.01), showing 4 simultaneous  PMID:27693354
- YBL012C: null, systematic mutation set, Significantly altered free amino acid profile (X^2- test p < 0.01), showing 1 simultaneous amino aci PMID:27693354
- MSM1 (methionine--tRNA ligase MSM1): null, systematic mutation set, Significantly altered free amino acid profile (X^2- test p < 0.01) PMID:27693354
- VID28: null, systematic mutation set, Significantly altered free amino acid profile (X^2- test p < 0.01), showing 1 simultaneous amino aci PMID:27693354
- SPT2: null, systematic mutation set, Significantly altered free amino acid profile (X^2- test p < 0.01), showing 1 simultaneous amino aci PMID:27693354
- YMR031W-A: null, systematic mutation set, Significantly altered free amino acid profile (X^2- test adjusted p < 0.01), showing 4 simultaneous  PMID:27693354
- STR2: null, systematic mutation set, Significantly altered free amino acid profile (X^2- test p < 0.01) PMID:27693354
- SLT2: null, systematic mutation set, Significantly altered free amino acid profile (X^2- test p < 0.01), showing 1 simultaneous amino aci PMID:27693354
- RRG9: null, systematic mutation set, Significantly altered free amino acid profile (X^2- test p < 0.01) PMID:27693354
- RHO4: null, systematic mutation set, Significantly altered free amino acid profile (X^2- test p < 0.01), showing 1 simultaneous amino aci PMID:27693354
- SNX4: null, systematic mutation set, Significantly altered free amino acid profile (X^2- test adjusted p < 0.01), showing 5 simultaneous  PMID:27693354
- RIT1 (tRNA A64-2'-O-ribosylphosphate transferase): null, systematic mutation set, Significantly altered free amino acid profile (X^2- test p < 0.01), showing 1 simultaneous amino aci PMID:27693354
- PHO85 (cyclin-dependent serine/threonine-protein kinase PHO85): null, systematic mutation set, Significantly altered free amino acid profile (X^2- test adjusted p < 0.01), showing 6 simultaneous  PMID:27693354
- FSH1: null, systematic mutation set, Significantly altered free amino acid profile (X^2- test p < 0.01), showing 1 simultaneous amino aci PMID:27693354
- MTG1: null, systematic mutation set, Significantly altered free amino acid profile (X^2- test adjusted p < 0.01), showing 2 simultaneous  PMID:27693354
- SPF1: null, systematic mutation set, Significantly altered free amino acid profile (X^2- test p < 0.01) PMID:27693354
- YJL068C: null, systematic mutation set, Significantly altered free amino acid profile (X^2- test p < 0.01) PMID:27693354
- LOT5: null, systematic mutation set, Significantly altered free amino acid profile (X^2- test p < 0.01) PMID:27693354
- NCS2: null, systematic mutation set, Significantly altered free amino acid profile (X^2- test p < 0.01), showing 1 simultaneous amino aci PMID:27693354
- RSM27: null, systematic mutation set, Significantly altered free amino acid profile (X^2- test p < 0.01) PMID:27693354
- GUT1: null, systematic mutation set, Significantly altered free amino acid profile (X^2- test p < 0.01) PMID:27693354
- FYV6: null, systematic mutation set, Significantly altered free amino acid profile (X^2- test adjusted p < 0.01), showing 5 simultaneous  PMID:27693354
- MRPL38: null, systematic mutation set, Significantly altered free amino acid profile (X^2- test p < 0.01) PMID:27693354
- AVT7 (Avt7p): null, systematic mutation set, Significantly altered free amino acid profile (X^2- test adjusted p < 0.01), showing 2 simultaneous  PMID:27693354
- PEX25: null, systematic mutation set, Significantly altered free amino acid profile (X^2- test adjusted p < 0.01), showing 3 simultaneous  PMID:27693354
- YGR079W (uncharacterized protein): null, systematic mutation set, Significantly altered free amino acid profile (X^2- test p < 0.01) PMID:27693354
- MHR1: null, systematic mutation set, Significantly altered free amino acid profile (X^2- test adjusted p < 0.01), showing 3 simultaneous  PMID:27693354
- MRPS9 (mitochondrial 37S ribosomal protein uS9m MRPS9): null, systematic mutation set, Significantly altered free amino acid profile (X^2- test p < 0.01), showing 1 simultaneous amino aci PMID:27693354
- GCR2: null, systematic mutation set, Significantly altered free amino acid profile (X^2- test adjusted p < 0.01), showing 3 simultaneous  PMID:27693354
- MRPL51: null, systematic mutation set, Significantly altered free amino acid profile (X^2- test adjusted p < 0.01), showing 6 simultaneous  PMID:27693354
- ERV14: null, systematic mutation set, Significantly altered free amino acid profile (X^2- test p < 0.01), showing 1 simultaneous amino aci PMID:27693354
- KEX2 (kexin KEX2): null, systematic mutation set, Significantly altered free amino acid profile (X^2- test adjusted p < 0.01), showing 2 simultaneous  PMID:27693354
- YNL058C: null, systematic mutation set, Significantly altered free amino acid profile (X^2- test adjusted p < 0.01), showing 2 simultaneous  PMID:27693354
- TYW3: null, systematic mutation set, Significantly altered free amino acid profile (X^2- test p < 0.01), showing 1 simultaneous amino aci PMID:27693354
- BNA2: null, systematic mutation set, Significantly altered free amino acid profile (X^2- test p < 0.01), showing 1 simultaneous amino aci PMID:27693354
- STE23 (metalloendopeptidase): null, systematic mutation set, Significantly altered free amino acid profile (X^2- test adjusted p < 0.01), showing 3 simultaneous  PMID:27693354
- NBP2: null, systematic mutation set, Significantly altered free amino acid profile (X^2- test adjusted p < 0.01), showing 3 simultaneous  PMID:27693354
- SSO2 (syntaxin): null, systematic mutation set, Significantly altered free amino acid profile (X^2- test p < 0.01) PMID:27693354
- SWR1: null, systematic mutation set, Significantly altered free amino acid profile (X^2- test p < 0.01) PMID:27693354
- MRP1: null, systematic mutation set, Significantly altered free amino acid profile (X^2- test p < 0.01), showing 1 simultaneous amino aci PMID:27693354
- YDR124W: null, systematic mutation set, Significantly altered free amino acid profile (X^2- test p < 0.01), showing 1 simultaneous amino aci PMID:27693354
- MRPL13: null, systematic mutation set, Significantly altered free amino acid profile (X^2- test p < 0.01) PMID:27693354
- LDB16: null, systematic mutation set, Significantly altered free amino acid profile (X^2- test p < 0.01) PMID:27693354
- RSC1: null, systematic mutation set, Significantly altered free amino acid profile (X^2- test adjusted p < 0.01), showing 5 simultaneous  PMID:27693354
- PBP1: null, systematic mutation set, Significantly altered free amino acid profile (X^2- test p < 0.01) PMID:27693354
- PAM17: null, systematic mutation set, Significantly altered free amino acid profile (X^2- test p < 0.01) PMID:27693354
- YJL175W: null, systematic mutation set, Significantly altered free amino acid profile (X^2- test p < 0.01) PMID:27693354
- RRG1: null, systematic mutation set, Significantly altered free amino acid profile (X^2- test adjusted p < 0.01), showing 6 simultaneous  PMID:27693354
- AFG1: null, systematic mutation set, Significantly altered free amino acid profile (X^2- test p < 0.01), showing 1 simultaneous amino aci PMID:27693354
- EMI1: null, systematic mutation set, Significantly altered free amino acid profile (X^2- test p < 0.01), showing 1 simultaneous amino aci PMID:27693354
- ECM30: null, systematic mutation set, Significantly altered free amino acid profile (X^2- test adjusted p < 0.01), showing 2 simultaneous  PMID:27693354
- EHT1: null, systematic mutation set, Significantly altered free amino acid profile (X^2- test p < 0.01), showing 1 simultaneous amino aci PMID:27693354
- STP22: null, systematic mutation set, Significantly altered free amino acid profile (X^2- test p < 0.01) PMID:27693354
- RPL20A: null, systematic mutation set, Significantly altered free amino acid profile (X^2- test adjusted p < 0.01), showing 2 simultaneous  PMID:27693354
- GPM2: null, systematic mutation set, Significantly altered free amino acid profile (X^2- test adjusted p < 0.01), showing 2 simultaneous  PMID:27693354
- OPI1: null, systematic mutation set, Significantly altered free amino acid profile (X^2- test p < 0.01) PMID:27693354
- PRS3: null, systematic mutation set, Significantly altered free amino acid profile (X^2- test adjusted p < 0.01), showing 7 simultaneous  PMID:27693354
- SSN8: null, systematic mutation set, Significantly altered free amino acid profile (X^2- test adjusted p < 0.01), showing 3 simultaneous  PMID:27693354
- ELF1: null, systematic mutation set, Significantly altered free amino acid profile (X^2- test p < 0.01) PMID:27693354
- RTT109: null, systematic mutation set, Significantly altered free amino acid profile (X^2- test p < 0.01) PMID:27693354
- UBC4: null, systematic mutation set, Significantly altered free amino acid profile (X^2- test p < 0.01), showing 1 simultaneous amino aci PMID:27693354
- RPS18B: null, systematic mutation set, Significantly altered free amino acid profile (X^2- test p < 0.01), showing 1 simultaneous amino aci PMID:27693354
- VPS75: null, systematic mutation set, Significantly altered free amino acid profile (X^2- test p < 0.01) PMID:27693354
- RPL12B: null, systematic mutation set, Significantly altered free amino acid profile (X^2- test adjusted p < 0.01), showing 3 simultaneous  PMID:27693354
- VTS1: null, systematic mutation set, Significantly altered free amino acid profile (X^2- test p < 0.01) PMID:27693354
- CAF130: null, systematic mutation set, Significantly altered free amino acid profile (X^2- test p < 0.01) PMID:27693354
- PFD1: null, systematic mutation set, Significantly altered free amino acid profile (X^2- test p < 0.01) PMID:27693354
- MEF2: null, systematic mutation set, Significantly altered free amino acid profile (X^2- test adjusted p < 0.01), showing 3 simultaneous  PMID:27693354
- PET112: null, systematic mutation set, Significantly altered free amino acid profile (X^2- test p < 0.01), showing 1 simultaneous amino aci PMID:27693354
- QRI5: null, systematic mutation set, Significantly altered free amino acid profile (X^2- test adjusted p < 0.01), showing 4 simultaneous  PMID:27693354
- RSM24: null, systematic mutation set, Significantly altered free amino acid profile (X^2- test p < 0.01), showing 1 simultaneous amino aci PMID:27693354
- YOR055W: null, systematic mutation set, Significantly altered free amino acid profile (X^2- test p < 0.01), showing 1 simultaneous amino aci PMID:27693354
- PEX5: null, systematic mutation set, Significantly altered free amino acid profile (X^2- test adjusted p < 0.01), showing 2 simultaneous  PMID:27693354
- VPS38 (Vps38p): null, systematic mutation set, Significantly altered free amino acid profile (X^2- test adjusted p < 0.01), showing 2 simultaneous  PMID:27693354
- ASF1: null, systematic mutation set, Significantly altered free amino acid profile (X^2- test adjusted p < 0.01), showing 3 simultaneous  PMID:27693354
- YPT6: null, systematic mutation set, Significantly altered free amino acid profile (X^2- test p < 0.01) PMID:27693354
- TOP3: null, systematic mutation set, Significantly altered free amino acid profile (X^2- test adjusted p < 0.01), showing 3 simultaneous  PMID:27693354
- SLK19: null, systematic mutation set, Significantly altered free amino acid profile (X^2- test p < 0.01) PMID:27693354
- SAM2: null, systematic mutation set, Significantly altered free amino acid profile (X^2- test p < 0.01), showing 1 simultaneous amino aci PMID:27693354
- SIR2: null, systematic mutation set, Significantly altered free amino acid profile (X^2- test adjusted p < 0.01), showing 2 simultaneous  PMID:27693354
- OST3: null, systematic mutation set, Significantly altered free amino acid profile (X^2- test p < 0.01), showing 1 simultaneous amino aci PMID:27693354
- REG1: null, systematic mutation set, Significantly altered free amino acid profile (X^2- test adjusted p < 0.01), showing 7 simultaneous  PMID:27693354
- YOR015W: null, systematic mutation set, Significantly altered free amino acid profile (X^2- test adjusted p < 0.01), showing 4 simultaneous  PMID:27693354
- ATG7: null, systematic mutation set, Significantly altered free amino acid profile (X^2- test p < 0.01) PMID:27693354
- CPR7: null, systematic mutation set, Significantly altered free amino acid profile (X^2- test adjusted p < 0.01), showing 2 simultaneous  PMID:27693354
- YTA12: null, systematic mutation set, Significantly altered free amino acid profile (X^2- test adjusted p < 0.01), showing 2 simultaneous  PMID:27693354
- RAD1: null, systematic mutation set, Significantly altered free amino acid profile (X^2- test p < 0.01) PMID:27693354
- GDH1: null, systematic mutation set, Significantly altered free amino acid profile (X^2- test adjusted p < 0.01), showing 2 simultaneous  PMID:27693354
- RAV2 (Rav2p): null, systematic mutation set, Significantly altered free amino acid profile (X^2- test p < 0.01) PMID:27693354
- MSW1: null, systematic mutation set, Significantly altered free amino acid profile (X^2- test p < 0.01) PMID:27693354
- ITC1: null, systematic mutation set, Significantly altered free amino acid profile (X^2- test adjusted p < 0.01), showing 2 simultaneous  PMID:27693354
- BUD28: null, systematic mutation set, Significantly altered free amino acid profile (X^2- test adjusted p < 0.01), showing 5 simultaneous  PMID:27693354
- PEX14: null, systematic mutation set, Significantly altered free amino acid profile (X^2- test adjusted p < 0.01), showing 2 simultaneous  PMID:27693354
- YIG1: null, systematic mutation set, Significantly altered free amino acid profile (X^2- test adjusted p < 0.01), showing 3 simultaneous  PMID:27693354
- HNT3: null, systematic mutation set, Significantly altered free amino acid profile (X^2- test p < 0.01) PMID:27693354
- NCS6: null, systematic mutation set, Significantly altered free amino acid profile (X^2- test p < 0.01), showing 1 simultaneous amino aci PMID:27693354
- BOL3: null, systematic mutation set, Significantly altered free amino acid profile (X^2- test adjusted p < 0.01), showing 5 simultaneous  PMID:27693354
- RPS29B: null, systematic mutation set, Significantly altered free amino acid profile (X^2- test p < 0.01) PMID:27693354
- ATG21: null, systematic mutation set, Significantly altered free amino acid profile (X^2- test p < 0.01), showing 1 simultaneous amino aci PMID:27693354
- ARG81: null, systematic mutation set, Significantly altered free amino acid profile (X^2- test p < 0.01), showing 1 simultaneous amino aci PMID:27693354
- BUD31 (U2 snRNP complex subunit BUD31): null, systematic mutation set, Significantly altered free amino acid profile (X^2- test adjusted p < 0.01), showing 6 simultaneous  PMID:27693354
- VTC5: null, systematic mutation set, Significantly altered free amino acid profile (X^2- test p < 0.01) PMID:27693354
- SIR3: null, systematic mutation set, Significantly altered free amino acid profile (X^2- test p < 0.01), showing 1 simultaneous amino aci PMID:27693354
- YPL152W-A: null, systematic mutation set, Significantly altered free amino acid profile (X^2- test p < 0.01), showing 1 simultaneous amino aci PMID:27693354
- LAT1 (dihydrolipoyllysine-residue acetyltransferase): null, systematic mutation set, Significantly altered free amino acid profile (X^2- test adjusted p < 0.01), showing 10 simultaneous PMID:27693354
- YDR149C: null, systematic mutation set, Significantly altered free amino acid profile (X^2- test p < 0.01), showing 1 simultaneous amino aci PMID:27693354
- MSB4: null, systematic mutation set, Significantly altered free amino acid profile (X^2- test p < 0.01), showing 1 simultaneous amino aci PMID:27693354
- XRN1 (chromatin-binding exonuclease XRN1): null, systematic mutation set, Significantly altered free amino acid profile (X^2- test adjusted p < 0.01), showing 5 simultaneous  PMID:27693354
- PPZ2: null, systematic mutation set, Significantly altered free amino acid profile (X^2- test p < 0.01) PMID:27693354
- MPC2: null, systematic mutation set, Significantly altered free amino acid profile (X^2- test adjusted p < 0.01), showing 12 simultaneous PMID:27693354
- YGR064W: null, systematic mutation set, Significantly altered free amino acid profile (X^2- test adjusted p < 0.01), showing 6 simultaneous  PMID:27693354
- RTS1: null, systematic mutation set, Significantly altered free amino acid profile (X^2- test p < 0.01) PMID:27693354
- RPL14B (60S ribosomal protein eL14 RPL14B): null, systematic mutation set, Significantly altered free amino acid profile (X^2- test p < 0.01) PMID:27693354
- LST7: null, systematic mutation set, Significantly altered free amino acid profile (X^2- test adjusted p < 0.01), showing 7 simultaneous  PMID:27693354
- PET111: null, systematic mutation set, Significantly altered free amino acid profile (X^2- test p < 0.01), showing 1 simultaneous amino aci PMID:27693354
- YNL057W: null, systematic mutation set, Significantly altered free amino acid profile (X^2- test p < 0.01), showing 1 simultaneous amino aci PMID:27693354
- SKM1: null, systematic mutation set, Significantly altered free amino acid profile (X^2- test p < 0.01), showing 1 simultaneous amino aci PMID:27693354
- DBP3: null, systematic mutation set, Significantly altered free amino acid profile (X^2- test p < 0.01), showing 1 simultaneous amino aci PMID:27693354
- BUD27: null, systematic mutation set, Significantly altered free amino acid profile (X^2- test adjusted p < 0.01), showing 3 simultaneous  PMID:27693354
- MOG1: null, systematic mutation set, Significantly altered free amino acid profile (X^2- test p < 0.01), showing 1 simultaneous amino aci PMID:27693354
- YPL277C: null, systematic mutation set, Significantly altered free amino acid profile (X^2- test p < 0.01) PMID:27693354
- YJL027C: null, systematic mutation set, Significantly altered free amino acid profile (X^2- test adjusted p < 0.01), showing 3 simultaneous  PMID:27693354
- YOR200W: null, systematic mutation set, Significantly altered free amino acid profile (X^2- test adjusted p < 0.01), showing 2 simultaneous  PMID:27693354
- ECL1: null, systematic mutation set, Significantly altered free amino acid profile (X^2- test p < 0.01), showing 1 simultaneous amino aci PMID:27693354
- ASR1: null, systematic mutation set, Significantly altered free amino acid profile (X^2- test p < 0.01) PMID:27693354
- IXR1: null, systematic mutation set, Significantly altered free amino acid profile (X^2- test adjusted p < 0.01), showing 2 simultaneous  PMID:27693354
- HMO1: null, systematic mutation set, Significantly altered free amino acid profile (X^2- test adjusted p < 0.01), showing 3 simultaneous  PMID:27693354
- RPS4A: null, systematic mutation set, Significantly altered free amino acid profile (X^2- test p < 0.01), showing 1 simultaneous amino aci PMID:27693354
- RPS10A: null, systematic mutation set, Significantly altered free amino acid profile (X^2- test adjusted p < 0.01), showing 2 simultaneous  PMID:27693354
- YPR063C (uncharacterized protein): null, systematic mutation set, Significantly altered free amino acid profile (X^2- test p < 0.01) PMID:27693354
- SNF1: null, systematic mutation set, Significantly altered free amino acid profile (X^2- test p < 0.01) PMID:27693354
- MRC1: null, systematic mutation set, Significantly altered free amino acid profile (X^2- test adjusted p < 0.01), showing 2 simultaneous  PMID:27693354
- YOR029W: null, systematic mutation set, Significantly altered free amino acid profile (X^2- test adjusted p < 0.01), showing 2 simultaneous  PMID:27693354
- RPL19A: null, systematic mutation set, Significantly altered free amino acid profile (X^2- test adjusted p < 0.01), showing 4 simultaneous  PMID:27693354
- UMP1: null, systematic mutation set, Significantly altered free amino acid profile (X^2- test p < 0.01), showing 1 simultaneous amino aci PMID:27693354
- MTC5: null, systematic mutation set, Significantly altered free amino acid profile (X^2- test adjusted p < 0.01), showing 4 simultaneous  PMID:27693354
- SSZ1: null, systematic mutation set, Significantly altered free amino acid profile (X^2- test adjusted p < 0.01), showing 3 simultaneous  PMID:27693354
- LYS20: null, systematic mutation set, Significantly altered free amino acid profile (X^2- test adjusted p < 0.01), showing 4 simultaneous  PMID:27693354
- SSD1: null, systematic mutation set, Significantly altered free amino acid profile (X^2- test adjusted p < 0.01), showing 3 simultaneous  PMID:27693354
- LSP1 (lipid-binding protein LSP1): null, systematic mutation set, Significantly altered free amino acid profile (X^2- test p < 0.01) PMID:27693354
- DIA2 (DNA-binding SCF ubiquitin ligase subunit DIA2): null, systematic mutation set, Significantly altered free amino acid profile (X^2- test adjusted p < 0.01), showing 5 simultaneous  PMID:27693354
- MXR2: null, systematic mutation set, Significantly altered free amino acid profile (X^2- test p < 0.01) PMID:27693354
- RPS6A: null, systematic mutation set, Significantly altered free amino acid profile (X^2- test adjusted p < 0.01), showing 2 simultaneous  PMID:27693354
- YMC1: null, systematic mutation set, Significantly altered free amino acid profile (X^2- test p < 0.01), showing 1 simultaneous amino aci PMID:27693354
- SRB8 (Srb8p): null, systematic mutation set, Significantly altered free amino acid profile (X^2- test adjusted p < 0.01), showing 3 simultaneous  PMID:27693354
- EXO5: null, systematic mutation set, Significantly altered free amino acid profile (X^2- test p < 0.01) PMID:27693354
- IES6: null, systematic mutation set, Significantly altered free amino acid profile (X^2- test adjusted p < 0.01), showing 6 simultaneous  PMID:27693354
- YAF9: null, systematic mutation set, Significantly altered free amino acid profile (X^2- test p < 0.01) PMID:27693354
- RRG7: null, systematic mutation set, Significantly altered free amino acid profile (X^2- test adjusted p < 0.01), showing 3 simultaneous  PMID:27693354
- YOR309C: null, systematic mutation set, Significantly altered free amino acid profile (X^2- test p < 0.01), showing 1 simultaneous amino aci PMID:27693354
- RIF2: null, systematic mutation set, Significantly altered free amino acid profile (X^2- test adjusted p < 0.01), showing 2 simultaneous  PMID:27693354
- OCA6: null, systematic mutation set, Significantly altered free amino acid profile (X^2- test p < 0.01), showing 1 simultaneous amino aci PMID:27693354
- YBR197C: null, systematic mutation set, Significantly altered free amino acid profile (X^2- test adjusted p < 0.01), showing 7 simultaneous  PMID:27693354
- EXO1: null, systematic mutation set, Significantly altered free amino acid profile (X^2- test p < 0.01) PMID:27693354
- CYC1: null, systematic mutation set, Significantly altered free amino acid profile (X^2- test p < 0.01) PMID:27693354
- ZRC1: null, systematic mutation set, Significantly altered free amino acid profile (X^2- test p < 0.01) PMID:27693354
- TYE7: null, systematic mutation set, Significantly altered free amino acid profile (X^2- test p < 0.01), showing 1 simultaneous amino aci PMID:27693354
- TOM6: null, systematic mutation set, Significantly altered free amino acid profile (X^2- test adjusted p < 0.01), showing 2 simultaneous  PMID:27693354
- PUS2: null, systematic mutation set, Significantly altered free amino acid profile (X^2- test p < 0.01), showing 1 simultaneous amino aci PMID:27693354
- PPZ1: null, systematic mutation set, Significantly altered free amino acid profile (X^2- test p < 0.01) PMID:27693354
- HSE1: null, systematic mutation set, Significantly altered free amino acid profile (X^2- test p < 0.01), showing 1 simultaneous amino aci PMID:27693354
- EGO2 (Ego2p): null, systematic mutation set, Significantly altered free amino acid profile (X^2- test adjusted p < 0.01), showing 2 simultaneous  PMID:27693354
- DBP1: null, systematic mutation set, Significantly altered free amino acid profile (X^2- test p < 0.01), showing 1 simultaneous amino aci PMID:27693354
- BUB3: null, systematic mutation set, Significantly altered free amino acid profile (X^2- test p < 0.01) PMID:27693354
- RPS0A: null, systematic mutation set, Significantly altered free amino acid profile (X^2- test p < 0.01), showing 1 simultaneous amino aci PMID:27693354
- PEX32: null, systematic mutation set, Significantly altered free amino acid profile (X^2- test p < 0.01) PMID:27693354
- THP3: null, systematic mutation set, Significantly altered free amino acid profile (X^2- test p < 0.01), showing 1 simultaneous amino aci PMID:27693354
- BTS1: null, systematic mutation set, Significantly altered free amino acid profile (X^2- test adjusted p < 0.01), showing 2 simultaneous  PMID:27693354
- ARL1 (Arf family GTPase ARL1): null, systematic mutation set, Significantly altered free amino acid profile (X^2- test adjusted p < 0.01), showing 3 simultaneous  PMID:27693354
- SBP1: null, systematic mutation set, Significantly altered free amino acid profile (X^2- test p < 0.01) PMID:27693354
- ASN2 (asparagine synthase (glutamine-hydrolyzing) 2): null, systematic mutation set, Significantly altered free amino acid profile (X^2- test adjusted p < 0.01), showing 2 simultaneous  PMID:27693354
- PML39: null, systematic mutation set, Significantly altered free amino acid profile (X^2- test adjusted p < 0.01), showing 4 simultaneous  PMID:27693354
- MUS81 (Mus81p): null, systematic mutation set, Significantly altered free amino acid profile (X^2- test p < 0.01), showing 1 simultaneous amino aci PMID:27693354
- DIG2: null, systematic mutation set, Significantly altered free amino acid profile (X^2- test adjusted p < 0.01), showing 2 simultaneous  PMID:27693354
- NMA2: null, systematic mutation set, Significantly altered free amino acid profile (X^2- test adjusted p < 0.01), showing 2 simultaneous  PMID:27693354
- RNR4: null, systematic mutation set, Significantly altered free amino acid profile (X^2- test adjusted p < 0.01), showing 8 simultaneous  PMID:27693354
- NDE1: null, systematic mutation set, Significantly altered free amino acid profile (X^2- test p < 0.01), showing 1 simultaneous amino aci PMID:27693354
- UME6: null, systematic mutation set, Significantly altered free amino acid profile (X^2- test adjusted p < 0.01), showing 3 simultaneous  PMID:27693354
- RED1: null, systematic mutation set, Significantly altered free amino acid profile (X^2- test p < 0.01) PMID:27693354
- MAC1: null, systematic mutation set, Significantly altered free amino acid profile (X^2- test p < 0.01), showing 1 simultaneous amino aci PMID:27693354
- RCY1: null, systematic mutation set, Significantly altered free amino acid profile (X^2- test p < 0.01), showing 1 simultaneous amino aci PMID:27693354
- NTC20: null, systematic mutation set, Significantly altered free amino acid profile (X^2- test p < 0.01), showing 1 simultaneous amino aci PMID:27693354
- GAL1: null, systematic mutation set, Significantly altered free amino acid profile (X^2- test p < 0.01), showing 1 simultaneous amino aci PMID:27693354
- MPM1: null, systematic mutation set, Significantly altered free amino acid profile (X^2- test p < 0.01) PMID:27693354
- ASN1: null, systematic mutation set, Significantly altered free amino acid profile (X^2- test p < 0.01), showing 1 simultaneous amino aci PMID:27693354
- RAD23: null, systematic mutation set, Significantly altered free amino acid profile (X^2- test adjusted p < 0.01), showing 2 simultaneous  PMID:27693354
- YDR199W: null, systematic mutation set, Significantly altered free amino acid profile (X^2- test p < 0.01) PMID:27693354
- ADA2: null, systematic mutation set, Significantly altered free amino acid profile (X^2- test adjusted p < 0.01), showing 3 simultaneous  PMID:27693354
- RAD50: null, systematic mutation set, Significantly altered free amino acid profile (X^2- test adjusted p < 0.01), showing 2 simultaneous  PMID:27693354
- YGL188C-A: null, systematic mutation set, Significantly altered free amino acid profile (X^2- test adjusted p < 0.01), showing 5 simultaneous  PMID:27693354
- DNL4: null, systematic mutation set, Significantly altered free amino acid profile (X^2- test adjusted p < 0.01), showing 3 simultaneous  PMID:27693354
- NPR3: null, systematic mutation set, Significantly altered free amino acid profile (X^2- test adjusted p < 0.01), showing 15 simultaneous PMID:27693354
- LUG1: null, systematic mutation set, Significantly altered free amino acid profile (X^2- test p < 0.01) PMID:27693354
- PCS60: null, systematic mutation set, Significantly altered free amino acid profile (X^2- test adjusted p < 0.01), showing 2 simultaneous  PMID:27693354
- DUS3: null, systematic mutation set, Significantly altered free amino acid profile (X^2- test adjusted p < 0.01), showing 4 simultaneous  PMID:27693354
- HHT1: null, systematic mutation set, Significantly altered free amino acid profile (X^2- test p < 0.01) PMID:27693354
- AEP2: null, systematic mutation set, Significantly altered free amino acid profile (X^2- test p < 0.01) PMID:27693354
- ATP7: null, systematic mutation set, Significantly altered free amino acid profile (X^2- test p < 0.01), showing 1 simultaneous amino aci PMID:27693354
- YIL058W: null, systematic mutation set, Significantly altered free amino acid profile (X^2- test p < 0.01), showing 1 simultaneous amino aci PMID:27693354
- YNL319W: null, systematic mutation set, Significantly altered free amino acid profile (X^2- test p < 0.01), showing 1 simultaneous amino aci PMID:27693354
- SNF7: null, systematic mutation set, Significantly altered free amino acid profile (X^2- test p < 0.01), showing 1 simultaneous amino aci PMID:27693354
- LRP1: null, systematic mutation set, Significantly altered free amino acid profile (X^2- test adjusted p < 0.01), showing 6 simultaneous  PMID:27693354
- YOR248W: null, systematic mutation set, Significantly altered free amino acid profile (X^2- test p < 0.01), showing 1 simultaneous amino aci PMID:27693354
- DPB4: null, systematic mutation set, Significantly altered free amino acid profile (X^2- test adjusted p < 0.01), showing 2 simultaneous  PMID:27693354

Parent terms: is a chemical compound accumulation: abnormal
